# biofilm matrix disassembly

Organism: Macaca mulatta
Source: Gene Ontology annotations
Aspect: biological process
Evidence codes: IEA electronic annotation

A process that results in the disassembly of a biofilm matrix.

Genes annotated directly (1):
- CTSG (cathepsin G): involved in, IEA

Identifier: GO:0098786
Parent terms: is a extracellular matrix disassembly; is a biofilm matrix organization
